Disease: amphetamine abuse
Species: Mus musculus
Database: Rat Genome Database disease ontology annotations
Description: A substance abuse that involves the recurring use of amphetamines despite negative consequences.
Identifier: DOID:670
Synonyms: amphetamine-related disorder; amphetamine-related disorders; amphetamine use disorder
Parent terms: is a substance abuse
Evidence codes: IDA direct assay; IEP expression pattern; IMP mutant phenotype; ISO sequence orthology

Genes annotated directly (97):
- Mtarc2 (mitochondrial amidoxime reducing component 2): ISO from CTD PMID:18316681
- Astn2 (astrotactin 2): ISO from CTD PMID:18316681
- Pcolce2 (procollagen C-endopeptidase enhancer 2): ISO from CTD PMID:18316681
- Gria1 (glutamate receptor, ionotropic, AMPA1 (alpha 1)): ISO PMID:37778205
- Gstm1 (glutathione S-transferase, mu 1): ISO from CTD PMID:19254865
- Ntrk2 (neurotrophic tyrosine kinase, receptor, type 2): IDA PMID:34273388; ISO PMID:31693929; ISO PMID:33961872; 1 more
- Cubn (cubilin): ISO from CTD PMID:18316681
- Cfh (complement component factor h): ISO PMID:22871478
- Drd3 (dopamine receptor D3): ISO from CTD PMID:19940168
- Rapgef5 (Rap guanine nucleotide exchange factor (GEF) 5): ISO from CTD PMID:18316681
- Il6 (interleukin 6): ISO PMID:31282647
- Plat (plasminogen activator, tissue): ISO from CTD PMID:15659235
- Gstt1 (glutathione S-transferase, theta 1): ISO from CTD PMID:18186040
- Oprm1 (opioid receptor, mu 1): ISO from CTD PMID:16402083
- Nrg1 (neuregulin 1): ISO from CTD PMID:18316681
- Slc6a9 (solute carrier family 6 (neurotransmitter transporter, glycine), member 9): ISO from CTD PMID:17582620
- Trpa1 (transient receptor potential cation channel, subfamily A, member 1): treatment, ISO PMID:38644533
- Htr1b (5-hydroxytryptamine (serotonin) receptor 1B): ISO from CTD PMID:10780831
- Adora2a (adenosine A2a receptor): ISO from CTD PMID:20799992
- Drd2 (dopamine receptor D2): ISO from CTD PMID:18363855
- Akt1 (Akt serine/threonine kinase 1): ISO from CTD PMID:15982448 | susceptibility, ISO PMID:15982448
- Cdk5 (cyclin dependent kinase 5): IEP PMID:28782589
- Ephx1 (epoxide hydrolase 1, microsomal): ISO from CTD PMID:19598248
- Prkg1 (protein kinase, cGMP-dependent, type I): ISO from CTD PMID:18316681
- Pick1 (protein interacting with C kinase 1): ISO from CTD PMID:17606663
- Gad2 (glutamic acid decarboxylase 2): susceptibility, ISO PMID:27967329
- Drd1 (dopamine receptor D1): ISO from CTD PMID:18363855
- Creb1 (cAMP responsive element binding protein 1): IEP PMID:28782589; ISO PMID:33961872 | treatment, ISO PMID:31900897
- Smyd3 (SET and MYND domain containing 3): ISO from CTD PMID:18316681
- Cd4 (CD4 antigen): ISO PMID:25678251
- Drd4 (dopamine receptor D4): ISO from CTD PMID:15274053
- Pdyn (prodynorphin): IEP PMID:22390687; ISO PMID:12523490; ISO PMID:16289352; 3 more
- Myo5b (myosin VB): ISO from CTD PMID:18316681
- Fosb (Fos B proto-oncogene, AP-1 transcription factor subunit): IEP PMID:28782589; ISO PMID:27672362; ISO PMID:31373119
- Aoah (acyloxyacyl hydrolase): ISO from CTD PMID:18316681
- Rela (Rela proto-oncogene, NFKB subunit): ISO from CTD PMID:19689456
- Raly (hnRNP-associated with lethal yellow): ISO from CTD PMID:18316681
- Cd8a (CD8 subunit alpha): ISO PMID:25678251
- Prokr2 (prokineticin receptor 2): ISO from CTD PMID:20576534
- Grm5 (glutamate receptor, metabotropic 5): ameliorates, ISO PMID:18991866
- Rgs17 (regulator of G-protein signaling 17): ISO from CTD PMID:18316681
- Usp48 (ubiquitin specific peptidase 48): ISO from CTD PMID:18316681
- Gstp1 (glutathione S-transferase, pi 1): ISO from CTD PMID:15729709
- Acsl6 (acyl-CoA synthetase long-chain family member 6): ISO from CTD PMID:18316681
- Pde6c (phosphodiesterase 6C, cGMP specific, cone, alpha prime): ISO from CTD PMID:18316681
- Sh3rf3 (SH3 domain containing ring finger 3): ISO from CTD PMID:18316681
- Cat (catalase): treatment, ISO PMID:24445072
- Mb (myoglobin): ISO PMID:12935649
- Psd3 (pleckstrin and Sec7 domain containing 3): ISO from CTD PMID:18316681
- Gdnf (glial cell line derived neurotrophic factor): ISO from CTD PMID:17356005; ISO PMID:37904065 | treatment, IMP PMID:23432945
- Cdh13 (cadherin 13): ISO from CTD PMID:18316681
- Serpina5 (serine (or cysteine) peptidase inhibitor, clade A, member 5): ISO from CTD PMID:18316681
- Csmd1 (CUB and Sushi multiple domains 1): ISO from CTD PMID:18316681
- Snca (synuclein, alpha): ISO from CTD PMID:15542733 | treatment, ISO PMID:20551914
- Pou5f1 (POU domain, class 5, transcription factor 1): ISO from CTD PMID:18316681
- Zfp423 (zinc finger protein 423): ISO from CTD PMID:18316681
- Htr6 (5-hydroxytryptamine (serotonin) receptor 6): ISO from CTD PMID:20705401
- Ak5 (adenylate kinase 5): ISO from CTD PMID:18316681
- Fhit (fragile histidine triad gene): ISO from CTD PMID:18316681
- Htr3a (5-hydroxytryptamine (serotonin) receptor 3A): ISO from CTD PMID:19689456
- Cartpt (CART prepropeptide): ISO PMID:28827541
- Gad1 (glutamate decarboxylase 1): susceptibility, ISO PMID:27967329
- Cyp2d22 (cytochrome P450, family 2, subfamily d, polypeptide 22): ISO from CTD PMID:18280655
- Map2k5 (mitogen-activated protein kinase kinase 5): ISO from CTD PMID:18316681
- Gria2 (glutamate receptor, ionotropic, AMPA2 (alpha 2)): ISO PMID:16311338
- Mtarc1 (mitochondrial amidoxime reducing component 1): ISO from CTD PMID:18316681
- Dcstamp (dendrocyte expressed seven transmembrane protein): ISO from CTD PMID:18316681
- Arrb2 (arrestin, beta 2): ISO from CTD PMID:17233643
- Slc6a3 (solute carrier family 6 (neurotransmitter transporter, dopamine), member 3): ISO from CTD PMID:12931138
- Hs3st4 (heparan sulfate (glucosamine) 3-O-sulfotransferase 4): ISO from CTD PMID:18316681
- Arc (activity regulated cytoskeletal-associated protein): disease progression, IEP PMID:25959066
- Oxt (oxytocin): ISO PMID:28827541
- Fos (Fos proto-oncogene, AP-1 transcription factor subunit): IEP PMID:24183790; ISO PMID:18834549; ISO from CTD PMID:19689456
- Trpv1 (transient receptor potential cation channel, subfamily V, member 1): IEP PMID:20122992
- Col28a1 (collagen, type XXVIII, alpha 1): ISO from CTD PMID:18316681
- Large1 (LARGE xylosyl- and glucuronyltransferase 1): ISO from CTD PMID:18316681
- Cchcr1 (coiled-coil alpha-helical rod protein 1): ISO from CTD PMID:18316681
- Slc6a4 (solute carrier family 6 (neurotransmitter transporter, serotonin), member 4): ISO from CTD PMID:19689456
- Lingo2 (leucine rich repeat and Ig domain containing 2): ISO from CTD PMID:18316681
- Gabrg2 (gamma-aminobutyric acid type A receptor, subunit gamma 2): ISO from CTD PMID:15772696 | sexual dimorphism, ISO PMID:14569258
- Tph2 (tryptophan hydroxylase 2): IEP PMID:26747301
- Prdm2 (PR domain containing 2, with ZNF domain): ISO from CTD PMID:18316681
- Ache (acetylcholinesterase): ISO from CTD PMID:16470869
- Gabbr1 (gamma-aminobutyric acid type B receptor subunit 1): susceptibility, ISO PMID:30143926
- Grm2 (glutamate receptor, metabotropic 2): ISO from CTD PMID:20211215
- Hdac8 (histone deacetylase 8): ISO PMID:25452209
- Nos1 (nitric oxide synthase 1, neuronal): ISO from CTD PMID:15542708
- Npy1r (neuropeptide Y receptor Y1): ISO from CTD PMID:19566775; ISO PMID:19566775
- Bdnf (brain derived neurotrophic factor): ISO from CTD PMID:20736000; ISO PMID:24407463; ISO PMID:31693929; 2 more
- Prkaca (protein kinase, cAMP dependent, catalytic, alpha): treatment, ISO PMID:31900897
- Fkbp15 (FK506 binding protein 15): ISO from CTD PMID:18316681
- Pde4b (phosphodiesterase 4B, cAMP specific): ISO from CTD PMID:18316681
- Pde4d (phosphodiesterase 4D, cAMP specific): ISO from CTD PMID:18316681
- Trpm3 (transient receptor potential cation channel, subfamily M, member 3): ISO from CTD PMID:18316681
- Comt (catechol-O-methyltransferase): ISO from CTD PMID:15274053 | susceptibility, ISO PMID:15274053; ISO PMID:17187009; ISO PMID:21934638; 1 more
- Sgcz (sarcoglycan zeta): ISO from CTD PMID:18316681
- Cd55 (CD55 molecule, decay accelerating factor for complement): ISO from CTD PMID:18316681

Shown not to apply (1):
- Akt1 : no association, ISO PMID:31654273
